Organism: Homo sapiens
Source: Harmonizome
Gene-disease associations sourced from curated repositories, GWAS catalogues, animal models and the scientific literature

Bronchial Artery Aneurysm: ADO
Gallstone Pancreatitis: BTBD8, CD19, IL6, LIX1
Multiple Lung Cysts: FLCN, SFTPC
Basal Ganglia Calcification: PDGFB, PDGFRB, XPR1
  A basal ganglia disease characterized by the presence of abnormal calcium deposits of unknown cause in the brain; has symptom dementia, psychosis, mood swings and loss of acquired motor skills. (Human Disease Ontology, DOID_0060230)
Eccrine Acrospiroma: CRTC1, MAML2
Congenital Zika Syndrome: IFNA1, IFNA13, TNF
Hepatoportal Sclerosis: ELN, C4orf54
Chromosome 8, Monosomy 8P: ANPEP, CD14, IDH1, NPM1
Epidemic Keratoconjunctivitis: CDK9, CXCL8, DSP, GJA1, PLD3
Anterior Polar Cataract 2: TP53
Atypical Medullary Carcinoma: BRCA1, BRCA2, TP53
Brain Stem Glioblastoma: H3-3A, H3-3B
Activation Of Latent Virus: CCR5, CD28
Odontogenic Myxofibroma: HMGA2
Chicken Hepatoma: APOO, TAT
Mcardle Disease, Mild: PYGM
Signet-Ring Stromal Tumor: ACTB, CTNNB1
Vitreomacular Traction Syndrome: PLXNA2
Fetal Anencephaly: AURKB
Progressive Cataract: BFSP2, GFER, PAX6
  A kind of cataract that progresses with age. (Human Phenotype Ontology, HP_0007834)
Zap70 Deficiency: CYBB, NCF1, PNP, ZAP70
Bilateral Lung Agenesis: STRA6, TCTN3, WNT4
  Bilateral lack of development of the lungs. (Human Phenotype Ontology, HP_0005944)
Immune Complex Nephritis: C3
Acquired Atrophy Of Ovary: CDK2
Chronic Uremia: ACE, FGF23, NPM1, S100A1, S100B
Mucinous Adenocarcinoma Of Colon: CHST4
Hypercoagulability Syndrome Due To Glycosylphosphatidylinositol Deficiency: PIGM
Protein Z Deficiency: PROZ
Atypical Adenomatous Lung Hyperplasia: TERT
Absent Pituitary: EPX, FECH

Collection: DisGeNET Gene-Disease Associations
